znf-622 (C2H2-type domain-containing protein)
Caenorhabditis elegans, GTRD 18.06

Method: at least one ChIP-seq meta-cluster of the factor in the promoter, -1000 to +100 bp from the transcription start site

Bound genes (1308):
21ur-10291, 21ur-10581, 21ur-10927, 21ur-11151, 21ur-11529, 21ur-11631, 21ur-12279, 21ur-12380, 21ur-12468, 21ur-12499, 21ur-12756, 21ur-12807, 21ur-13468, 21ur-13616, 21ur-13751, 21ur-14129, 21ur-14295, 21ur-14806, 21ur-2239, 21ur-3824, 21ur-3995, 21ur-5629, 21ur-7304, 21ur-8200, 21ur-9930,
aakb-2, abcf-2, abhd-11.2, abtm-1, acin-1, acl-1, aco-2, acs-19, acs-2, adr-1, adt-2, agt-2, AH9.7, ahcy-1, ahsa-1, ain-1, aip-1, aipl-1, aka-1, akap-17A, alg-5, algn-6, alh-9, ani-1, ant-1.1,
apb-1, aps-1, arp-1, asb-2, asg-2, ash-2, atad-3, atf-6, atg-9, atp-1, atp-2, atp-3, atp-5, attf-2, atx-2, B0041.8, B0041.9, B0250.15, B0250.19, B0334.12, B0361.13, B0393.10, B0393.12, B0412.6, B0412.7,
B0432.10, B0511.17, bag-1, bath-42, bli-6, bmy-1, bop-1, brc-1, btf-1, C01G10.7, C01G8.10, C02B10.4, C02B4.3, C02B4.t1, C02F5.10, C03A3.8, C03A3.t1, C03B1.16, C04A11.t1, C04E7.t1, C04G6.12, C05C10.3, C05D2.16, C05D2.17, C06A1.9,
C06A5.3, C06B3.6, C06B3.7, C07H6.2, C08F8.13, C08F8.9, C09H10.11, C09H10.13, C09H10.5, C10C6.8, C14A11.9, C14C10.8, C14F11.14, C16C2.7, C17C3.22, C17H12.2, C18B12.4, C18B12.9, C18D11.3, C18E9.5, C24G6.10, C24G6.12, C24H11.13, C24H11.2, C24H11.t1,
C24H12.4, C25A1.16, C26B2.7, C26D10.3, C26F1.13, C26F1.14, C26F1.3, C27C12.1, C27C12.4, C27F2.9, C27H5.9, C28G1.2, C28G1.9, C28G1.t1, C30C11.14, C30E1.9, C32D5.11, C33A12.3, C33A12.4, C33G3.12, C33G3.t2, C34B7.1, C34C12.2, C34C12.8, C34D10.1,
C34E10.10, C36B1.16, C36E8.11, C37A2.8, C37H5.15, C37H5.16, C37H5.5, C38C6.9, C38C6.t1, C39E9.12, C41C4.11, C41C4.15, C41C4.9, C42D8.14, C42D8.t1, C45B11.8, C45B11.9, C46C2.8, C47D12.2, C47E8.4, C50B6.3, C50E3.5, C52E4.14, C52E4.8, C54C6.9,
C54E4.10, calf-1, cap-1, cap-2, cbp-1, ccar-1, ccch-3, ccdc-12, ccnk-1, cct-1, cct-6, cct-7, cct-8, ccz-1, cdc-14, cdc-48.1, cdc-6, cdk-7, cdl-1, cebp-1, cec-5, ced-9, ceh-38, cel-1, cept-2,
cert-1, cfim-1, chaf-2, chk-1, chmp-7, chst-1, ciao-1, cids-2, citk-2, cku-80, clec-104, clic-1, clpp-1, cls-3, clsp-1, clu-1, cmtr-1, cnk-1, cogc-2, col-117, col-2, col-3, col-38, col-71, col-72,
copz-1, cox-10, cox-14, cox-4, cox-5A, cox-5B, cox-6A, cox-6B, cpf-1, cpsf-1, cpt-2, crh-1, crn-1, csb-1, csc-1, csn-1, ctf-4, cts-1, cup-14, cyb-1, cyc-1, cyc-2.1, cye-1, cyn-1, cyn-3,
cyn-4, czw-1, D1007.20, D1007.22, D1046.11, D1046.6, D1046.t1, D2005.4, D2021.5, D2021.6, D2024.4, dad-1, dagl-2, dao-5, ddp-1, ddx-15, ddx-17, dhhc-7, DL2.1, DL2.2, dld-1, dnj-11, dnj-13, dnj-14, dnj-19,
dnj-22, dnj-28, dnj-9, dnsn-1, dock-11, dot-1.1, dpm-3, dpy-23, drap-1, drr-2, dvc-1, dyn-1, E01B7.2, E02D9.1, E04F6.6, ears-2, eas-1, eat-16, ecps-1, edc-4, eef-1A.1, eef-1A.2, eef-1B.1, eef-1B.2, eef-1G,
eef-2, eel-1, eelo-2, efl-1, egg-5, egl-30, ego-2, eif-2gamma, eif-3.B, eif-3.C, eif-3.E, eif-3.I, eif-3.J, eif-6, ekl-4, elb-1, elof-1, emb-1, emb-5, emc-6, enee-1, enu-3.1, epc-1, epg-6, epg-7,
epg-9, epn-1, erm-1, exo-1, exos-8, F01G4.6, F08G2.13, F08G2.5, F09E10.10, F09E10.14, F09E5.11, F09E5.18, F09E5.3, F09E5.9, F09F7.6, F09G2.14, F09G2.2, F10E9.4, F10E9.5, F10E9.7, F12F6.11, F12F6.13, F12F6.14, F12F6.17, F13A7.14,
F13G3.10, F13H8.2, F14B4.t1, F14B8.t1, F15B9.14, F15B9.t1, F15G9.8, F15G9.t1, F15G9.t2, F16B12.6, F17C11.15, F17E5.2, F19B10.1, F19F10.11, F20D12.10, F20D12.12, F20H11.4, F22G12.4, F25B4.4, F25D1.11, F25F6.2, F25F6.3, F25F6.t2, F25H2.15, F25H2.4,
F26E4.14, F26E4.16, F26F2.7, F26F4.14, F27C1.16, F27C1.17, F27C1.2, F28C6.11, F28D1.13, F29B9.11, F29G9.10, F30A10.9, F30H5.4, F31F7.5, F31F7.6, F32A11.1, F32D8.13, F32E10.10, F33C8.7, F33C8.9, F33H2.3, F35A5.8, F36A2.7, F36A2.9, F36H1.13,
F38A5.2, F38E11.10, F38E11.9, F38G1.t2, F38H4.16, F39B2.14, F40F11.3, F40F11.5, F40F11.6, F40F8.1, F40F8.11, F40F9.14, F40F9.15, F41D9.t3, F42D1.5, F42D1.7, F42F12.14, F42F12.t1, F42G8.16, F44B9.8, F44E7.17, F44E7.4, F44E7.9, F45D3.15, F45D3.4,
F46B6.15, F46G11.14, F46G11.19, F46G11.t1, F46G11.t2, F46H5.2, F47B7.12, F47G6.t1, F48A11.4, F49D11.13, F49D11.t1, F49D11.t2, F53G12.12, F53G12.16, F53H4.4, F54C9.12, F54C9.14, F54C9.16, F54C9.17, F54D10.5, F54D5.18, F54D5.22, F54D5.9, F54D8.7, F54E7.10,
F54E7.11, F54H12.9, F55A11.10, F55A11.11, F55A11.13, F55G7.6, F55G7.t2, F56F3.10, F56F3.11, F56G4.6, F57A10.2, F57B10.17, F57G12.1, F57G12.6, F58A3.6, F58B3.6, F58D5.5, F58G1.11, F58G1.12, F59A6.11, F59A7.8, F59C6.15, F59C6.18, F59C6.19, F59E12.14,
famh-136, farl-11, fau-1, fbxa-90, fbxb-58, fbxb-72, fbxb-85, fbxc-23, fbxl-2, fdx-2, fib-1, figl-1, fipr-17, fkb-1, fust-1, gcn-1, gex-3, gex-4, gfi-3, git-1, gldi-8, glit-1, glr-6, gmps-1, gpap-1,
gphr-1, gst-27, gtsf-1, H06I04.8, H06I04.9, H14E04.2, H41C03.3, hach-1, haf-3, hat-1, hcp-6, hex-3, his-24, his-31, his-32, his-37, his-61, his-62, his-67, his-68, hmgs-1, hpo-18, hpo-9, hpr-17, hpr-9,
hrpa-1, hrpf-2, hrpu-1, hrpu-2, hsp-1, hsp-110, hsp-3, hsp-6, hsp-60, hsp-90, hsr-9, htz-1, hut-1, hyls-1, icd-2, idhb-1, ifbp-1, ife-2, ifet-1, iff-2, ify-1, ile-2, ima-1, ima-2, ima-3,
imb-1, imb-3, immt-1, impt-1, ins-39, intk-1, ints-1, ints-4, ints-5, ints-9, ire-1, islo-1, isp-1, isy-1, jhdm-1, jmjd-1.2, jmjd-4, jtr-1, K01G5.10, K02A4.4, K02A4.9, K02A4.t1, K02A6.3, K02C4.2, K02C4.8,
K02F2.11, K02F3.2, K04G7.1, K05C4.7, K07B1.7, K07C5.11, K07C5.13, K07C5.3, K07D4.2, K08D10.13, K08D12.3, K10D2.5, K11D2.4, K11H12.12, K11H12.13, K11H12.8, K11H12.t1, K12H4.5, kars-1, kbp-4, kgb-1, klp-18, knl-1, knl-3, larp-1,
lbp-4, lem-2, let-504, let-630, let-858, lhgd-1, lias-1, lig-4, lin-35, lin-38, lin-46, lin-53, lin-54, lin-66, lin-7, lin-9, linc-108, linc-60, linc-78, linc-92, LLC1.120, lmp-1, lmtr-3, lpd-7, lron-10,
lsm-1, lst-5, lst-6, lsy-13, lsy-2, M02F4.t1, M02F4.t2, M03C11.3, M106.6, M163.12, M163.13, M163.15, M163.19, M57.t1, maa-1, mak-2, malt-1, mans-3, mars-1, mboa-7, mcd-1, mcm-3AP, mcm-4, mcm-7, mcrs-1,
mdf-2, mdh-2, mdt-19, mdt-22, mdt-6, mdt-9, mel-46, mes-2, metl-1, mev-1, mex-1, mfsd-13.1, micu-1, mif-1, mif-3, mig-38, mig-5, mir-2214, mir-353, mir-354, mir-5549, mir-5595, misc-1, mma-1, moag-4,
mog-4, mppb-1, mrck-1, mrg-1, mrpl-1, mrpl-12, mrpl-15, mrpl-17, mrpl-23, mrpl-28, mrpl-37, mrpl-45, mrpl-47, mrpl-49, mrpl-55, mrpr-1, mrps-16, mrps-17, mrps-21, mrps-24, mrps-28, mrps-35, mrps-7, mrt-2, mtcu-2,
mut-15, nasp-2, natc-1, nbet-1, ndab-2, ndc-80, ndk-1, ndua-8, ndub-8, nduc-2, nduf-11, nduv-3, ndx-6, nefr-1, nep-26, nfi-1, ngat-1, nhl-2, nhr-142, nhr-47, nhr-68, nipi-3, nmad-1, nmat-2, nol-10,
nol-56, nol-58, nola-3, nosr-1, npp-1, npp-12, npp-14, npp-18, npp-19, npp-3, npp-8, nra-2, nrde-2, nrde-4, nsf-1, nspc-17, nsph-1.2, ntl-11, ntl-2.1, nucb-1, nuo-1, nurf-1, orc-5, pab-1, pabp-2,
pafo-1, pak-2, par-2, pas-3, pas-4, pash-1, pbs-1, pbs-2, pbs-3, pcaf-1, pcmd-1, pcn-1, pcrg-1, pde-12, pdhk-2, pdi-3, pdi-6, pdtf-1, perm-3, pfd-1, pfd-3, phb-1, phf-14, phip-1, phm-2,
picd-1, pid-3, pif-1, pig-1, piit-1, pinn-1, plrg-1, pmlr-1, pms-2, pola-1, polh-1, popl-1, ppfr-1, pph-4.1, ppk-3, ppm-1.A, ppm-1.G, pqbp-1.2, pqn-20, pqn-21, pqn-51, pqn-59, pqn-80, prcc-1, prel-3,
pri-2, prp-19, prp-40, prp-8, prx-19, psf-1, puf-9, pus-1, R04A9.t1, R04D3.t2, R04D3.t3, R04F11.2, R04F11.5, R05G6.5, R05H5.3, R06C1.4, R07E4.3, R07E4.5, R07E5.16, R07E5.7, R10E11.10, R10E4.1, R11.t1, R11.t2, R11.t3,
R11H6.5, R12C12.13, R12C12.6, R13A5.16, R151.11, R151.12, R160.11, R186.3, R186.8, R53.11, R53.4, R53.9, rab-11.1, rab-14, rab-18, rab-5, rab-7, rae-1, ran-3, ran-5, rars-1, rbc-2, rbd-1, rbg-2, rbg-3,
rbm-39, rcat-1, rcor-1, rde-10, rde-4, rec-1, reps-1, rfc-4, rft-2, rheb-1, ric-19, rme-4, rnf-1, rnh-2, rnp-2, rnp-6, romo-1, rpa-2, rpb-10, rpb-11, rpb-3, rpb-7, rpb-8, rpl-10a, rpl-11.2,
rpl-12, rpl-13, rpl-14, rpl-15, rpl-18, rpl-18A, rpl-19, rpl-22, rpl-23, rpl-23A.2, rpl-24, rpl-26, rpl-27A, rpl-28, rpl-3, rpl-30, rpl-31, rpl-32, rpl-35, rpl-35A, rpl-36, rpl-36A, rpl-37A, rpl-38, rpl-39,
rpl-4, rpl-41.2, rpl-5, rpl-6, rpl-7, rpl-7A, rpl-8, rpl-9, rplp-2.1, rpn-3, rpn-5, rpn-9, rpr-1, rps-10, rps-11, rps-12, rps-14, rps-15, rps-15A, rps-17, rps-19, rps-20, rps-21, rps-23, rps-24,
rps-26, rps-27, rps-27A, rps-28, rps-29, rps-3, rps-3A, rps-4, rps-9, rpsa-1, rpt-2, rsl-24D1, rsp-1, rsp-2, rsp-3, rsp-6, rsp-8, rsr-1, ruvb-2, sac-2, sam-4, san-1, sas-5, scc-1, scc-2,
sco-1, scpr-1, scyl-1, sdc-2, sdha-1, sec-15, sec-24.1, sec-61.B, sec-61.G, sel-9, sep-1, serp-1.1, set-16, set-21, set-26, set-4, sftb-1, simr-1, sip-1, sir-2.2, ska-3, slc-25A42, slmp-1, sls-2.1, sls-2.2,
sls-2.4, sly-1, smc-5, smg-8, smgl-2, smr-1, smrd-1, sms-2, smu-1, smy-2, sna-3, snpc-3.4, snpn-1, snr-1, snr-2, snr-4, snr-6, snrp-3, snt-2, snu-66, snx-13, sop-3, sor-3, spas-1, spc-1,
spcs-2, spcs-3, spg-7, spin-4, spk-1, sqd-1, sqv-6, srh-16, srh-269, sri-5, srpa-68, srpr-1.1, srr-10, srrt-1, ssb-1, ssup-72, sup-35, sup-6, sup-7, supr-1, sur-2, swp-1, sws-1, swsn-3, swsn-6,
swsn-9, syf-2, sym-4, szy-20, T02E1.9, T03E6.13, T03E6.t1, T03F7.14, T03F7.8, T04A8.17, T04C10.7, T04C10.8, T06D8.9, T06G6.13, T06G6.15, T07A9.12, T07F10.3, T08B2.13, T08B2.t1, T10B5.13, T10B5.3, T10B5.4, T10E9.2, T10E9.8, T13C5.6,
T14B4.3, T14G11.1, T21B4.18, T21B4.19, T21B4.t1, T22C1.12, T23F6.3, T23H2.3, T24B8.12, T24B8.22, T24B8.7, T26G10.1, T27A3.12, T27A3.9, T27A8.8, T27E9.2, T28B8.1, T28D6.10, T28D6.13, T28D6.15, taf-11.3, taf-4, taf-6.2, taf-8, tag-266,
tag-267, tag-280, tag-281, tag-30, tag-340, tag-65, tasp-1, tatn-1, tba-2, tbc-14, tex-2, thoc-5, thum-1, tiar-2, tif-1A, timm-23, tmed-10, tmem-107, tomm-20, top-2, tos-1, tpa-1, trap-2, trap-3, tre-1,
trm-2A, trpp-10, trr-1, try-5, tsr-2, ttc-37, ttc-4, ttc-5, ttc-7, tts-1, twk-5, txdc-9, uba-2, ubc-6, ubc-7, ubc-9, ubh-4, ubql-1, ubr-4, ubxn-2, ucr-1, ucr-2.1, ucr-2.2, ufd-2, ufd-3,
uggt-1, unc-16, unc-23, unc-85, uncp-18, urm-1, use-1, usp-39, usp-4, usp-48, utp-20, vbh-1, vdac-1, VF15C11L.1, VF15C11L.2, vha-13, vha-8, vig-1, vps-2, vps-25, vps-51, vps-72, W01C9.6, W01D2.3, W01D2.7,
W01D2.9, W01G7.4, W02D9.2, W03C9.5, W03F8.4, W03H9.2, W04B5.3, W04B5.5, W04C9.2, W04C9.6, W04D2.14, W04D2.7, W05B2.8, W06B11.7, W06B11.9, W08E12.7, W08E3.4, W08G11.6, W09C5.9, W09D6.10, W09D6.t1, W09D6.t2, W09G10.t1, wapl-1, WBGene00195249,
wbp-4, wee-1.3, wip-1, wshc-2, wve-1, wwp-1, Y111B2A.12, Y111B2A.34, Y119D3B.12, Y15E3A.13, Y15E3A.8, Y17G9B.5, Y22D7AL.10, Y23H5A.9, Y24D9A.10, Y24D9A.9, Y25C1A.8, Y32B12B.2, Y37B11A.3, Y37E11AL.3, Y37E11AM.2, Y37E11C.3, Y37E3.21, Y37E3.22, Y37E3.27,
Y38E10A.22, Y38E10A.24, Y38E10A.30, Y38E10A.33, Y38E10A.t1, Y38F2AR.14, Y38F2AR.16, Y39A1A.21, Y39A1A.22, Y39A1A.29, Y39A1A.t1, Y39B6A.37, Y39B6A.43, Y39E4B.6, Y39G8B.2, Y41C4A.11, Y41C4A.23, Y41C4A.9, Y41D4A.4, Y41D4A.6, Y41D4B.4, Y41E3.1, Y41E3.459, Y43B11AR.7, Y43F8C.22,
Y43F8C.3, Y45G12B.2, Y46E12BL.2, Y47D3A.1, Y47D3A.14, Y47G6A.14, Y48A6B.3, Y48A6C.4, Y49E10.16, Y49F6B.2, Y52B11A.3, Y53F4B.11, Y53F4B.47, Y53F4B.48, Y53F4B.54, Y53F4B.9, Y54E10BR.2, Y54G11A.17, Y55F3AR.2, Y55F3BR.1, Y57E12AL.1, Y57E12AL.6, Y57G11C.3, Y59A8B.24, Y59E9AL.36,
Y62E10A.20, Y62F5A.12, Y65B4BR.10, Y67H2A.2, Y69A2AR.18, Y69A2AR.39, Y71F9AL.19, Y71F9AL.9, Y71G12A.4, Y71G12B.30, Y71H2AM.20, Y74C9A.6, Y75B8A.31, Y75B8A.7, Y77E11A.7, Y82E9BR.27, Y82E9BR.3, Y82E9BR.30, Y87G2A.1, Y87G2A.18, Y92H12BR.2, Y92H12BR.3, Y94H6A.3, Y97E10C.t1, yju-2,
ZC328.5, ZC506.1, ZC8.6, zfp-1, zfp-3, zfr-1, zip-2, zip-4, zipt-9, ZK418.5, ZK484.10, ZK484.6, ZK484.9, ZK546.18, ZK563.8, ZK563.t1, ZK643.9, ZK816.3, ZK816.8, ZK816.9, ZK822.t1, ZK829.13, ZK829.7, ZK899.10, ZK899.9,
ZK899.t1, ZK970.11, ZK994.7, ZK994.t2, ztf-3, ztf-7, zwl-1, zyg-1
